Superior colliculus, motor related, intermediate gray layer, sublayer b
Mus musculus (genes given as human orthologs), Harmonizome dataset Allen Brain Atlas Adult Mouse Brain Tissue Gene Expression Profiles

Set type: tissue
Association: gene-tissue associations by differential expression of gene across tissues
Measurement: gene expression by in situ hybridization

High expression (132):
- ADRA2B (adrenoceptor alpha 2B)
- BTBD16 (BTB domain containing 16)
- ZNF726 (zinc finger protein 726)
- DSG4 (desmoglein 4)
- SLCO4C1 (solute carrier organic anion transporter family member 4C1)
- PSD4 (pleckstrin and Sec7 domain containing 4)
- FFAR3 (free fatty acid receptor 3)
- BTN2A2 (butyrophilin subfamily 2 member A2)
- TTPA (alpha tocopherol transfer protein)
- PPIE (peptidylprolyl isomerase E)
- BCL10 (BCL10 immune signaling adaptor)
- OPLAH (5-oxoprolinase, ATP-hydrolysing)
- SP1 (Sp1 transcription factor)
- CXCL6 (C-X-C motif chemokine ligand 6)
- SPDEF (SAM pointed domain containing ETS transcription factor)
- NAGLU (N-acetyl-alpha-glucosaminidase)
- TUBD1 (tubulin delta 1)
- TMPRSS3 (transmembrane serine protease 3)
- MZT1 (mitotic spindle organizing protein 1)
- INSC (INSC spindle orientation adaptor protein)
- SREK1 (splicing regulatory glutamic acid and lysine rich protein 1)
- CDH24 (cadherin 24)
- NUDT13 (nudix hydrolase 13)
- DDX31 (DEAD-box helicase 31)
- IL10 (interleukin 10)
- KNTC1 (kinetochore associated 1)
- DDX4 (DEAD-box helicase 4)
- ZNF467 (zinc finger protein 467)
- SCRT2 (scratch family transcriptional repressor 2)
- SLC5A12 (solute carrier family 5 member 12)
- RFX6 (regulatory factor X6)
- MTHFD1 (methylenetetrahydrofolate dehydrogenase, cyclohydrolase and formyltetrahydrofolate synthetase 1)
- PIKFYVE (phosphoinositide kinase, FYVE-type zinc finger containing)
- PDE6C (phosphodiesterase 6C)
- PAX3 (paired box 3)
- TRIM55 (tripartite motif containing 55)
- RPL27 (ribosomal protein L27)
- RWDD3 (RWD domain containing 3)
- TBC1D22A (TBC1 domain family member 22A)
- METTL15 (methyltransferase 15, mitochondrial 12S rRNA N4-cytidine)
- FXYD3 (FXYD domain containing ion transport regulator 3)
- PDS5A (PDS5 cohesin associated factor A)
- SPINK1 (serine peptidase inhibitor Kazal type 1)
- B3GAT3 (beta-1,3-glucuronyltransferase 3)
- INAVA (innate immunity activator)
- ZNF606 (zinc finger protein 606)
- PRC1 (protein regulator of cytokinesis 1)
- OR14J1 (olfactory receptor family 14 subfamily J member 1)
- LRRCC1 (leucine rich repeat and coiled-coil centrosomal protein 1)
- FCRL1 (Fc receptor like 1)
- CYSLTR2 (cysteinyl leukotriene receptor 2)
- TPH1 (tryptophan hydroxylase 1)
- NFKB2 (nuclear factor kappa B subunit 2)
- GTSF1 (gametocyte specific factor 1)
- TTN (titin)
- F2RL2 (coagulation factor II thrombin receptor like 2)
- PPARA (peroxisome proliferator activated receptor alpha)
- COLEC10 (collectin subfamily member 10)
- NRN1L (neuritin 1 like)
- GPR160 (G protein-coupled receptor 160)
- ABCG8 (ATP binding cassette subfamily G member 8)
- RLN1 (relaxin 1)
- SLC25A43 (solute carrier family 25 member 43)
- DNAAF19 (dynein axonemal assembly factor 19)
- SYS1 (SYS1 golgi trafficking protein)
- SPAG6 (sperm associated antigen 6)
- NEUROG1 (neurogenin 1)
- COL16A1 (collagen type XVI alpha 1 chain)
- WWTR1 (WW domain containing transcription regulator 1)
- CLCF1 (cardiotrophin like cytokine factor 1)
- ZNF689 (zinc finger protein 689)
- HOATZ (HOATZ cilia and flagella associated protein)
- CCL25 (C-C motif chemokine ligand 25)
- GSTCD (glutathione S-transferase C-terminal domain containing)
- SUPV3L1 (Suv3 like RNA helicase)
- FZD6 (frizzled class receptor 6)
- AGXT2 (alanine--glyoxylate aminotransferase 2)
- AJUBA (ajuba LIM protein)
- MARCHF11 (membrane associated ring-CH-type finger 11)
- TBX22 (T-box transcription factor 22)
- RETSAT (retinol saturase)
- VN1R4 (vomeronasal 1 receptor 4)
- MS4A3 (membrane spanning 4-domains A3)
- OR6N1 (olfactory receptor family 6 subfamily N member 1)
- KAT14 (lysine acetyltransferase 14)
- AASS (aminoadipate-semialdehyde synthase)
- TTLL10 (tubulin tyrosine ligase like 10)
- PITX2 (paired like homeodomain 2)
- SLC12A5 (solute carrier family 12 member 5)
- GPR179 (G protein-coupled receptor 179)
- ZNF205 (zinc finger protein 205)
- IRF6 (interferon regulatory factor 6)
- CFH (complement factor H)
- UGDH (UDP-glucose 6-dehydrogenase)
- NR0B1 (nuclear receptor subfamily 0 group B member 1)
- RASL10A (RAS like family 10 member A)
- PPP1R27 (protein phosphatase 1 regulatory subunit 27)
- GDF5 (growth differentiation factor 5)
- MFSD1 (major facilitator superfamily domain containing 1)
- LYPD6B (LY6/PLAUR domain containing 6B)
- ESRRB (estrogen related receptor beta)
- CHRNA3 (cholinergic receptor nicotinic alpha 3 subunit)
- SUCLG2 (succinate-CoA ligase GDP-forming subunit beta)
- RBPMS (RNA binding protein, mRNA processing factor)
- REG1B (regenerating family member 1 beta)
- TNFAIP6 (TNF alpha induced protein 6)
- HEATR5A (HEAT repeat containing 5A)
- UNC45B (unc-45 myosin chaperone B)
- CHORDC1 (cysteine and histidine rich domain containing 1)
- MRGBP (MRG domain binding protein)
- CACHD1 (cache domain containing 1)
- DYDC1 (DPY30 domain containing 1)
- LRIT1 (leucine rich repeat, Ig-like and transmembrane domains 1)
- CCDC17 (coiled-coil domain containing 17)
- USH2A (usherin)
- ARSJ (arylsulfatase family member J)
- LOC152586
- SPRY4 (sprouty RTK signaling antagonist 4)
- TST (thiosulfate sulfurtransferase)
- C2CD4C (C2 calcium dependent domain containing 4C)
- ST3GAL6 (ST3 beta-galactoside alpha-2,3-sialyltransferase 6)
- SERPINI2 (serpin family I member 2)
- SPACA9 (sperm acrosome associated 9)
- STK32B (serine/threonine kinase 32B)
- GPR20 (G protein-coupled receptor 20)
- SV2A (synaptic vesicle glycoprotein 2A)
- KLHL11 (kelch like family member 11)
- TNC (tenascin C)
- BZW1 (basic leucine zipper and W2 domains 1)
- MEX3C (mex-3 RNA binding family member C)
- MRC1 (mannose receptor C-type 1)
- CAVIN4 (caveolae associated protein 4)

Low expression (214):
PKP3, CD320, NTN1, CRP, FGF6, OR11L1, CDCA2, SCAMP4, GCNT1, SRPX, NIPSNAP3A, BLOC1S3, TWSG1, APOF, ACOT8, MUC13, MYOZ1, TLR8, BRPF3, NUAK1, GASK1A, CDC42EP5, PAFAH2, NAPEPLD, ZNF503,
ADAM20, NFIL3, ZBTB22, GCC2, BTN1A1, NUF2, APCS, C17orf67, ALPK2, PPM1D, SLC51A, ATF3, SPACA1, ABHD2, SMARCA4, RNF40, AKR1C3, TAP2, P2RX3, SEMA3A, TRMT10A, SLC25A31, UNC119B, KRT28, RCC1L,
LDLRAD3, MEP1A, RAB3B, ZRANB3, YAP1, ADAM2, CENPH, EXOSC6, ROR1, PELI3, CFAP68, GNPNAT1, DNAJC16, PCDHAC1, JAML, CREB1, CDH26, UGT2B17, SLC45A2, SMYD1, SLC2A10, CPXCR1, MCRS1, LEO1, AP3S2,
FDXACB1, IPMK, ZDHHC4, ZSWIM3, CPNE2, TM6SF1, PLA2G2C, MYLK3, TIMD4, STEAP4, EXPH5, ZFAND5, PRRT4, INSRR, CTDSPL, TAS2R13, TMEM69, ZNF446, TSPEAR, TRMT6, TRDMT1, UBE2G2, PDZK1IP1, TNFRSF8, STEAP1,
ZBP1, C5orf63, KIF18A, URB1, PEX11G, NEURL1B, CEP152, POLD2, CNTF, KIF26A, ART3, METRNL, CDCP2, RHEBL1, SLC44A3, CDKN2A, CCL22, D2HGDH, ALKBH1, SERPINA5, OTOL1, HOMER2, GUF1, METTL24, MZF1,
FKBP11, MRPL57, PDIA5, FDXR, CCS, FAM76B, POLR1F, RNF222, FANCG, ANXA4, FGF19, UBE2L6, OR5I1, CYTIP, ASPN, RGN, KIF12, POLI, MAPKAP1, FGF5, ATAD2, GEMIN4, GOLGA4, DPYD, MORC4,
GNMT, CLDN6, EPX, CLDN8, CDCA7, SLAMF7, BCORL1, SETBP1, GP6, FEZF1, ARMCX5, RNPEPL1, MMP3, XKR7, NIPBL, G6PC1, HSPB1, TRIM27, NME8, BORCS5, FAM171A2, CRLS1, OR13G1, NXPE4, EPS8L3,
MMP20, NPHP4, STK32A, GDF9, SLC67A2, RAD51AP1, NUDT17, LCLAT1, SLC41A3, CHRNA1, CREB3L2, HSCB, HARS1, CHRM4, RNF139, TCAIM, CNTD1, KRT24, TSPAN31, OR2T8, GRIN3B, SYNC, CIDEC, YBX2, RIMS4,
RAB2B, CIB3, ANXA7, PRKD3, SPMIP9, PLCE1, GGT6, EIF4ENIF1, B3GNT8, SP7, RFTN2, SYNGR4, ISG20L2, ZIC4
